Gene set: Deafness X-linked 2
Species: Homo sapiens
Database: Enrichr library Rare Diseases AutoRIF Gene Lists
Set type: genes associated with a disease
Resource: https://amp.pharm.mssm.edu/geneshot/

Genes (109):
ABCD1, ABR, ADA, AIRE, AMMECR1, AQP2, ATRX, AVP, AVPR2, BCAP31, BCL6, BCOR, BOK, BTK, C2, C3, CA2, CASK, CASR, CAV1, CBLL1, CCN1, COBLL1, COIL, COL4A1,
COL4A3, COL4A4, COL4A5, COL4A6, CRYAB, CTNS, CYBB, DCBLD2, DLAT, DMD, DRP2, ENPP1, EPHX1, ERG, FLNA, FMR1, GAL, GATA3, GCM2, GJB2, GJB6, GLA, GNA11, GNAS, GPR143,
GPRASP2, GUCA1A, HERC2, HPRT1, HSPB2, HUWE1, IHH, IL1RAPL1, KALRN, KCNQ4, KCNV2, KIT, LOXHD1, MAOA, MAOB, MBTPS2, MPG, MPZ, MYH9, MYO15A, NDP, NUCLEOLIN, PCDH15, PNP, POU2AF1,
POU3F4, POU4F1, PPP2R1B, PRKN, PRPS1, PTER, PTH, RAB33A, RAB40AL, REN, RIMS1, RPGR, RS1, SDHD, SIX1, SLC26A4, SLC6A8, SMPX, SOX3, STRC, TAF7, TAF7L, TBL1X, TBL1Y, TBX1,
TES, TIMM8A, TMPRSS3, TOR1A, TSEN54, USH2A, VIP, VIT, XG
